GO term: regulation of midbrain dopaminergic neuron differentiation
Species: Mus musculus
Database: Gene Ontology annotations
Description: Any process that modulates the frequency, rate or extent of midbrain dopaminergic neuron differentiation.
Identifier: GO:1904956
Synonyms: regulation of DA neurogenesis from midbrain floor plate; regulation of mDA neuron differentiation; regulation of midbrain DA neurogenesis; regulation of midbrain dopaminergic neuron production
Parent terms: is a regulation of dopaminergic neuron differentiation
Regulates: regulates midbrain dopaminergic neuron differentiation
Child terms with annotated genes: positive regulation of midbrain dopaminergic neuron differentiation (1)
Aspect: biological process
Evidence codes: IGI genetic interaction

Genes annotated directly (2):
- Sfrp2 (secreted frizzled-related protein 2): involved in, IGI with Sfrp1 PMID:22290867
- Sfrp1 (secreted frizzled-related protein 1): involved in, IGI with Sfrp2 PMID:22290867

Further genes annotated to more specific terms (1):
Dkk1
